# autosomal dominant intellectual developmental disorder 74

Organism: Rattus norvegicus
Source: Alliance of Genome Resources disease annotations
Evidence codes: IEA electronic annotation

An autosomal dominant intellectual developmental disorder characterized by global developmental delay, including delay of gross and fine motor skills and speech delay, and variable subtle dysmorphic facial features that has material basis in heterozygous mutation in the HNRNPC gene on chromosome 14q11.

Associated genes (1):
- Hnrnpc (heterogeneous nuclear ribonucleoprotein C): implicated via orthology, IEA based on HNRNPC (Hsa)

Identifier: DOID:0061047
Synonyms: MRD74
Parent terms: is a autosomal dominant intellectual developmental disorder
